Blunted affect
Homo sapiens, Enrichr library DisGeNET

Set type: genes associated with a disease
Resource: https://www.disgenet.org

Genes (9):
TREM2 SQSTM1 PSEN1 VCP C9orf72 TMEM106B MAPT CHMP2B GRN
